# NF-kappaB binding

Organism: Homo sapiens
Source: Harmonizome dataset GO Molecular Function Annotations 2023
Set type: molecular function
Association: gene-molecular function associations from curated gene annotations
Measurement: association by literature curation

Interacting selectively and non-covalently with NF-kappaB, a transcription factor for eukaryotic RNA polymerase II promoters. (Gene Ontology, GO_0051059)

Genes (27):
ANKRD42, ANXA4, BCL10, BRMS1, CDK5RAP3, CDKN2A, COMMD6, COMMD7, CPNE1, EP300, FAF1, FOXP3, GSK3B, HDAC1, HDAC2, HDAC3, HIF1AN, MTDH, NFKBIA, NPM1, PDCD11, PSMA6, RELA, RNF25, SETD6,
TAF4B, TP53BP2

Link: http://amigo.geneontology.org/amigo/term/GO:0051059
